Organism: Mus musculus
Source: miEAA, miRTarBase mature

microRNAs (1):
mmu-miR-155-5p

microRNA set: Prkar1b
